Structure: cibarium primordium
Species: Drosophila melanogaster
Database: Alliance of Genome Resources curated wild-type expression
Description: A(n) primordium that develops into some embryonic/larval cibarium. It develops from some gnathal primordium.
Identifier: FBbt:00017019
Parent terms: is a developing embryonic structure; is a primordium; is a dorsal ectoderm derivative; part of late extended germ band embryo; part of dorsal closure embryo

Genes expressed here (1):
- dysf (dysfusion): (embryonic stage 14, immunohistochemistry) PMID:12897136; (embryonic stage 13, RNA in situ) PMID:12897136
